Transcription factor: NFX1 (nuclear transcription factor, X-box binding 1)
Species: Homo sapiens
Database: ChEA3 tissue library, liver
Content: genes co-expressed with the factor in samples of this tissue

Co-expressed genes (300):
ARHGEF12, SPATA6L, HSPE1P19, HIVEP1, TUT7, ABCA6, FBXO15, UBR2, ANKHD1, AKAP9, MPDZ, CNTLN, SRD5A1, CCDC125, CFAP69, BRD10, LARP4, SLC1A2, SORL1, NCOA2, CHP2, B4GALNT2, MTCO3P11, CHRM5, ABCA8,
N4BP2L2, ASPA, ABCA9, ATXN7, UBR3, RP11-64D22.1, ZNF562, SOX5, CARF, PPM1A, LRRFIP2, USF3, ZNF619, EPPIN, CYB5R4, ZNF37A, TNR, MAP3K2, RP11-6J24.3, RP11-484L7.2, FAM47E, ARID4A, SHPRH, AP000445.1, ZNF471,
CPEB3, RP11-484D2.3, WDR72, PROX1, ABCB11, VWA8, L3MBTL4, RALGAPA1, CLN5, ZNF493, ZNF280D, PUS10, SLC22A25, IQGAP2, TIGD1, SREK1, ABCC9, ABHD18, POU5F2, CPS1, DOP1A, KAT2B, NDUFA8P1, C8A, A1CF,
KB-1205A7.1, RP11-332O19.2, CEP43, RP3-399J4.4, INTU, VCPIP1, MED13, MASP1, GALR1, TOM1L1, SIK3, TTC34, RP11-400G3.5, PIK3C2G, NUGGC, AC004022.7, CTD-2560C21.1, FRRS1, CCDC38, NDFIP1P1, AASS, RPL7L1P10, MON2, PDE3B, REV1,
AGMO, CTC-281F24.3, ADAMTSL3, FCRL5, IL1RAP, GCNT1P3, RC3H1, EPM2AIP1, BRWD1, APOL6, CFH, NFIA, LCLAT1, HMGB3P9, CYP3A5, RP11-829H16.5, GADL1, TSHR, AKAP6, GGNBP1, XRN1, AC004022.8, SMC6, CYP46A1, ZNF37BP,
RNF152, ITCH, LEPR, KYNU, GYS2, CCDC158, CCDC144A, ALDH6A1, AR, EEF1B2P7, CYP7B1, SNRPGP4, RP11-203I2.2, AC008072.1, CAPS2, ZSCAN30, ERN1, PAH, CACNB2, QRSL1P3, SUMO2P8, ZNF780A, SLC30A10, PIK3R1, XYLB,
CYB5R5, KANSL1L, ADGRE4P, LYST, SLC38A4, TLCD4, CPB2, PPARGC1A, TNRC6A, SCGB2B2, YAF2, HLF, TMEM131L, KIAA0586, GTPBP10, AL023806.1, ABCA10, RP11-188C12.2, HMGB1P14, UBA52P8, RP11-472F19.1, OXNAD1, RP1-76C18.1, RP11-749H20.3, ADAM32,
COLEC10, TOGARAM1, RP11-330C7.3, CFAP57, MTHFD1, N4BP2L1, RP11-392A14.9, LPAL2, TEX35, PPP1R12B, STK33, ENTPD5, ZCCHC2, RP11-220I1.4, ANKRD44, LDHAL6CP, CPEB4, UTS2B, AC096921.2, NR5A2, SLC10A5, SORBS1, ACO1, RPL21P23, ITSN2,
NPAP1, RP11-162G10.1, MIX23P3, SLC7A2, ANGPTL3, ATP5F1AP10, NPM1P11, ANKRD20A19P, MACO1, ZNF670-ZNF695, RP11-99A14.1, UNC80, GKAP1, MIA3, ERVW-1, SLC2A3P4, MIA2, TPP2, YTHDC2, MYO1B, LHFPL5, ATP13A3, COBLL1, APOL4, NSUN6,
CP, FAM221A, STK3, MTCYBP23, KCTD9P4, TMEM170B, SYF2P2, PGBD2, NR1H4, NCOR1, RP11-530N7.2, FAM228B, SETD2, HOMER2, RP11-74M13.4, ITPR2, CPED1, TRPM7, ZKSCAN1, RPS17P13, AC005336.4, SUMO2P14, DELEC1, FGD4, CTNNA3,
RORA, WWP1, SULT1C5P, RPS4XP5, ADGRA3, SPATA31G1, MDN1, NFIB, KATNAL2, C4BPB, ADGB, CHN2, ACADSB, RPS12P27, MRPL57P8, NHLRC2, TDRD6, REDIC1, RAB5CP1, CYP4V2, SORBS2, RPS16P5, TEX2, TRANK1, SLCO1B1,
ZFAND4, KCND3, EP400P1, SMARCA2, LONP2, KNG1, ANKRD34C, CLASP2, ACOX1, ENOSF1, KCNS2, ZNF852, RP11-455G16.1, MTND4P20, TENM1, RP11-479F13.1, CBX5P1, F9, SLC23A2, TMC2, LARP1B, DDI2, PHF3, RP11-472F14.4, OMG
